# PMC7746852 F2

Organism: Homo sapiens
Source: Enrichr library PFOCR Pathways 2023
Set type: genes read from a pathway figure of a published paper
Resource: https://pfocr.wikipathways.org/

Genes (9):
CD4, LCK, CXCR4, FAS, FADD, PAK2, CCR5, NLRP3, TRADD

Study: PMC7746852
